Organism: Homo sapiens
Source: miEAA, GO Annotations indirect mature

microRNAs (243):
hsa-let-7b-5p, hsa-miR-1-5p, hsa-miR-106a-3p, hsa-miR-106a-5p, hsa-miR-106b-3p, hsa-miR-106b-5p, hsa-miR-107, hsa-miR-1227-3p, hsa-miR-1244, hsa-miR-1250-3p, hsa-miR-1273h-5p, hsa-miR-1277-5p, hsa-miR-1285-3p, hsa-miR-1285-5p, hsa-miR-130b-3p, hsa-miR-132-3p, hsa-miR-1322, hsa-miR-138-1-3p, hsa-miR-138-5p, hsa-miR-142-3p, hsa-miR-142-5p, hsa-miR-145-5p, hsa-miR-149-3p, hsa-miR-151a-3p, hsa-miR-153-5p,
hsa-miR-155-5p, hsa-miR-17-5p, hsa-miR-181a-5p, hsa-miR-1827, hsa-miR-186-5p, hsa-miR-18a-5p, hsa-miR-18b-5p, hsa-miR-190a-3p, hsa-miR-1910-3p, hsa-miR-1915-5p, hsa-miR-192-5p, hsa-miR-196a-3p, hsa-miR-199a-5p, hsa-miR-199b-5p, hsa-miR-19b-3p, hsa-miR-200c-5p, hsa-miR-20a-5p, hsa-miR-20b-5p, hsa-miR-21-5p, hsa-miR-210-3p, hsa-miR-2115-3p, hsa-miR-214-5p, hsa-miR-215-5p, hsa-miR-217-5p, hsa-miR-219b-3p,
hsa-miR-22-3p, hsa-miR-2276-3p, hsa-miR-2682-5p, hsa-miR-27a-3p, hsa-miR-299-5p, hsa-miR-302f, hsa-miR-3074-3p, hsa-miR-30b-3p, hsa-miR-3121-3p, hsa-miR-3128, hsa-miR-3157-3p, hsa-miR-3157-5p, hsa-miR-3160-3p, hsa-miR-3163, hsa-miR-3187-5p, hsa-miR-3192-5p, hsa-miR-32-3p, hsa-miR-32-5p, hsa-miR-320a-3p, hsa-miR-329-5p, hsa-miR-335-3p, hsa-miR-335-5p, hsa-miR-338-3p, hsa-miR-33a-5p, hsa-miR-34a-5p,
hsa-miR-34b-5p, hsa-miR-34c-5p, hsa-miR-3609, hsa-miR-361-5p, hsa-miR-3618, hsa-miR-3662, hsa-miR-3668, hsa-miR-3677-5p, hsa-miR-3689a-3p, hsa-miR-3689b-3p, hsa-miR-3689c, hsa-miR-369-3p, hsa-miR-374a-3p, hsa-miR-374a-5p, hsa-miR-374b-5p, hsa-miR-375-3p, hsa-miR-381-5p, hsa-miR-3926, hsa-miR-3929, hsa-miR-424-5p, hsa-miR-4252, hsa-miR-4255, hsa-miR-4282, hsa-miR-429, hsa-miR-4312,
hsa-miR-433-3p, hsa-miR-4418, hsa-miR-4421, hsa-miR-4463, hsa-miR-4464, hsa-miR-4470, hsa-miR-4478, hsa-miR-4487, hsa-miR-4499, hsa-miR-449c-5p, hsa-miR-452-3p, hsa-miR-4527, hsa-miR-4643, hsa-miR-4649-3p, hsa-miR-466, hsa-miR-4662a-5p, hsa-miR-4678, hsa-miR-4687-5p, hsa-miR-4690-3p, hsa-miR-4722-5p, hsa-miR-4728-5p, hsa-miR-4735-3p, hsa-miR-4742-3p, hsa-miR-4748, hsa-miR-4768-3p,
hsa-miR-4772-3p, hsa-miR-4789-3p, hsa-miR-4793-3p, hsa-miR-4793-5p, hsa-miR-4796-3p, hsa-miR-4799-5p, hsa-miR-485-5p, hsa-miR-490-3p, hsa-miR-494-3p, hsa-miR-497-3p, hsa-miR-5011-5p, hsa-miR-508-5p, hsa-miR-5089-3p, hsa-miR-509-3-5p, hsa-miR-509-5p, hsa-miR-5094, hsa-miR-513c-5p, hsa-miR-514b-5p, hsa-miR-5189-5p, hsa-miR-518a-5p, hsa-miR-519c-3p, hsa-miR-519d-3p, hsa-miR-520g-3p, hsa-miR-520h, hsa-miR-527,
hsa-miR-548aa, hsa-miR-548ac, hsa-miR-548ae-3p, hsa-miR-548ah-3p, hsa-miR-548ah-5p, hsa-miR-548aj-3p, hsa-miR-548am-3p, hsa-miR-548ap-3p, hsa-miR-548aq-3p, hsa-miR-548as-3p, hsa-miR-548at-3p, hsa-miR-548ay-3p, hsa-miR-548bb-3p, hsa-miR-548d-3p, hsa-miR-548e-5p, hsa-miR-548h-3p, hsa-miR-548j-3p, hsa-miR-548m, hsa-miR-548q, hsa-miR-548s, hsa-miR-548t-3p, hsa-miR-548x-3p, hsa-miR-548z, hsa-miR-558, hsa-miR-5582-3p,
hsa-miR-5681b, hsa-miR-5685, hsa-miR-5687, hsa-miR-5689, hsa-miR-5690, hsa-miR-5692a, hsa-miR-5692b, hsa-miR-5692c, hsa-miR-5699-3p, hsa-miR-576-3p, hsa-miR-589-3p, hsa-miR-612, hsa-miR-625-3p, hsa-miR-627-3p, hsa-miR-627-5p, hsa-miR-649, hsa-miR-6503-5p, hsa-miR-6511a-5p, hsa-miR-6512-3p, hsa-miR-6514-3p, hsa-miR-661, hsa-miR-665, hsa-miR-6720-5p, hsa-miR-6741-5p, hsa-miR-6746-5p,
hsa-miR-675-5p, hsa-miR-6755-5p, hsa-miR-6758-3p, hsa-miR-6771-5p, hsa-miR-6779-5p, hsa-miR-6780a-5p, hsa-miR-6785-5p, hsa-miR-6790-3p, hsa-miR-6799-5p, hsa-miR-6806-5p, hsa-miR-6807-3p, hsa-miR-6808-5p, hsa-miR-6811-3p, hsa-miR-6815-3p, hsa-miR-6835-3p, hsa-miR-6849-3p, hsa-miR-6860, hsa-miR-6883-5p, hsa-miR-6884-5p, hsa-miR-6886-3p, hsa-miR-6889-3p, hsa-miR-6893-5p, hsa-miR-7106-5p, hsa-miR-7160-5p, hsa-miR-766-3p,
hsa-miR-769-5p, hsa-miR-7703, hsa-miR-7851-3p, hsa-miR-7977, hsa-miR-8055, hsa-miR-8063, hsa-miR-8081, hsa-miR-874-3p, hsa-miR-889-3p, hsa-miR-924, hsa-miR-93-5p, hsa-miR-934, hsa-miR-935, hsa-miR-937-5p, hsa-miR-938, hsa-miR-939-3p, hsa-miR-940, hsa-miR-943

microRNA set: axonal transport of mitochondrion (GO:0019896)
